# rhombomere

Organism: Danio rerio
Source: Alliance of Genome Resources curated wild-type expression
Aspect: zebrafish anatomy

A segment of the developing hindbrain.

Genes expressed here (315):
- exd1: (Segmentation:14-19 somites, RNA in situ)
- sox4a: (Segmentation:14-19 somites, RNA in situ)
- dtnba: (Segmentation:20-25 somites, RNA in situ); (Segmentation:26+ somites, RNA in situ); 3 more
- zbtb18: (Pharyngula:Prim-5, RNA in situ)
- flrt3: (Pharyngula:Prim-15, RNA in situ); (Segmentation:14-19 somites, RNA in situ); 6 more
- nrbf2b: (Segmentation:14-19 somites, RNA in situ)
- fstl1b: (Segmentation:26+ somites, RNA in situ); (Segmentation:20-25 somites, RNA in situ); 5 more
- raraa: (Pharyngula:Prim-5, RNA in situ); (Segmentation:20-25 somites, RNA in situ); 4 more
- gsx1: (Pharyngula:Prim-15, RNA in situ) PMID:15533825
- rnf152: (Hatching:Long-pec, RNA in situ) PMID:29276941
- tanc2a: (Pharyngula:Prim-15, RNA in situ) PMID:36534563
- en2a: (Segmentation:20-25 somites, RNA in situ) PMID:28623229
- foxp2: (Hatching:Long-pec, RNA in situ) PMID:34650032
- rarga: (Segmentation:14-19 somites, RNA in situ)
- irx2a: (Pharyngula:Prim-15, RNA in situ); (Pharyngula:Prim-25, RNA in situ)
- dbx1a: (Pharyngula:Prim-25, RNA in situ) PMID:8674416
- sox3: (Segmentation:14-19 somites, RNA in situ); (Larval:Protruding-mouth, RNA in situ); 3 more
- lfng (LFNG O-fucosylpeptide 3-beta-N-acetylglucosaminyltransferase): (Segmentation:14-19 somites, RNA in situ)
- srrm4 (serine/arginine repetitive matrix 4): (Hatching:Long-pec, RNA in situ) PMID:40053833
- lrrtm1: (Segmentation:14-19 somites, RNA in situ)
- hoxa2b (homeobox A2b): (Pharyngula:Prim-5, RNA in situ) PMID:17013879
- celsr1a: (Pharyngula:Prim-5, RNA in situ) PMID:35213071
- smc1al: (Hatching:Long-pec, RNA in situ) PMID:19723591
- dla: (Hatching:Long-pec, RNA in situ) PMID:19924821; (Pharyngula:Prim-15, RNA in situ) PMID:15366005; 8 more
- sema6d: (Segmentation:20-25 somites, RNA in situ); (Pharyngula:High-pec, RNA in situ); 8 more
- sema3fb: (Segmentation:20-25 somites, RNA in situ); (Segmentation:26+ somites, RNA in situ); 1 more
- pou3f2a: (Pharyngula:Prim-5, RNA in situ)
- otpb: (Hatching:Long-pec, RNA in situ) PMID:18331627; (Pharyngula:Prim-15, RNA in situ) PMID:17074092
- drd2l: (Hatching:Long-pec, RNA in situ) PMID:16339273
- gabarapa: (Pharyngula:Prim-5, RNA in situ) PMID:20111057
- entpd1: (Segmentation:14-19 somites, RNA in situ)
- ext1c (exostoses (multiple) 1c): (Pharyngula:Prim-5, RNA in situ) PMID:15614771
- im:7151270: (Segmentation:20-25 somites, RNA in situ); (Segmentation:26+ somites, RNA in situ); 2 more
- slc7a1a: (Pharyngula:Prim-5, RNA in situ) PMID:32980952
- celsr2: (Segmentation:26+ somites, RNA in situ) PMID:35213071
- hoxb5b: (Larval:Protruding-mouth, RNA in situ) PMID:21688347
- ccnd1: (Pharyngula:Prim-5, RNA in situ) PMID:39628452
- irx5a: (Segmentation:10-13 somites, RNA in situ) PMID:21787765
- katnb1: (Pharyngula:Prim-5, RNA in situ) PMID:25521378; (Pharyngula:Prim-25, RNA in situ) PMID:25521378
- septin5a: (Pharyngula:Prim-5, RNA in situ) PMID:28261064
- sb:cb306: (Segmentation:14-19 somites, RNA in situ); (Segmentation:20-25 somites, RNA in situ); 2 more
- arhgap29b (Rho GTPase activating protein 29b): (Segmentation:20-25 somites, RNA in situ) PMID:29610331
- mybl2b: (Pharyngula:Prim-25, RNA in situ) PMID:38850245
- ebf2: (Segmentation:14-19 somites, RNA in situ) PMID:9784615; (Segmentation:10-13 somites, RNA in situ) PMID:9784615
- mapta: (Pharyngula:Prim-5, RNA in situ) PMID:19584432
- ccnjl: (Segmentation:14-19 somites, RNA in situ)
- egfl6: (Segmentation:14-19 somites, RNA in situ) PMID:25952972
- robo3: (Pharyngula:Prim-25, RNA in situ) PMID:29757409
- dld: (Pharyngula:Prim-5, RNA in situ) PMID:15366005; (Pharyngula:Prim-15, RNA in situ) PMID:19056830
- ascl1a: (Pharyngula:Prim-5, RNA in situ) PMID:15366005; (Pharyngula:Prim-5, RNA in situ) PMID:15659486; 1 more
- igsf21a: (Pharyngula:Prim-5, RNA in situ); (Segmentation:20-25 somites, RNA in situ); 1 more
- rasgef1ba: (Pharyngula:Prim-15, RNA in situ); (Hatching:Long-pec, RNA in situ) PMID:17239665; 7 more
- etv5b (ETS variant transcription factor 5b): (Segmentation:26+ somites, RNA in situ); (Segmentation:20-25 somites, RNA in situ); 5 more
- ca8: (Segmentation:14-19 somites, RNA in situ)
- pax7b (paired box 7b): (Segmentation:14-19 somites, RNA in situ) PMID:18417109
- sall3a (spalt-like transcription factor 3a): (Pharyngula:Prim-5, RNA in situ) PMID:12590351
- hoxb3a: (Pharyngula:Prim-15, RNA in situ) PMID:10985854; (Pharyngula:Prim-5, RNA in situ) PMID:17013879
- celsr3: (Segmentation:26+ somites, RNA in situ) PMID:35213071; (Pharyngula:Prim-5, RNA in situ) PMID:35213071
- pla2g6: (Pharyngula:Prim-5, RNA in situ) PMID:42196263
- sema3gb: (Segmentation:20-25 somites, RNA in situ) PMID:15797022; (Pharyngula:Prim-25, RNA in situ) PMID:17879313
- her8a: (Pharyngula:Prim-25, RNA in situ) PMID:38850245
- stmn2a: (Pharyngula:Prim-5, RNA in situ) PMID:20621975
- etv5a: (Segmentation:20-25 somites, RNA in situ); (Pharyngula:Prim-5, RNA in situ); 3 more
- pds5b: (Hatching:Long-pec, RNA in situ) PMID:19723591
- ncam1b: (Segmentation:20-25 somites, RNA in situ) PMID:11461158; (Pharyngula:Prim-15, RNA in situ) PMID:11461158
- cux2a: (Pharyngula:Prim-5, RNA in situ); (Segmentation:20-25 somites, RNA in situ); 1 more
- gas6: (Pharyngula:Prim-15, RNA in situ); (Pharyngula:Prim-25, RNA in situ); 4 more
- wu:fc30f10: (Segmentation:10-13 somites, RNA in situ) PMID:21787765
- ncor2: (Segmentation:20-25 somites, RNA in situ); (Pharyngula:Prim-5, RNA in situ); 2 more
- evx1: (Pharyngula:Prim-5, RNA in situ) PMID:11091087; (Hatching:Long-pec, RNA in situ) PMID:11091087
- epha4a: (Segmentation:14-19 somites, RNA in situ); (Pharyngula:Prim-15, RNA in situ); 8 more
- mdka (midkine a): (Segmentation:14-19 somites, RNA in situ) PMID:12743018
- nin (ninein (GSK3B interacting protein)): (Pharyngula:Prim-5, RNA in situ) PMID:22933543
- hes1: (Segmentation:20-25 somites, RNA in situ); (Segmentation:26+ somites, RNA in situ); 1 more
- lrrn1 (leucine rich repeat neuronal 1): (Pharyngula:Prim-5, RNA in situ); (Segmentation:20-25 somites, RNA in situ); 1 more
- skida1: (Pharyngula:Prim-5, RNA in situ); (Segmentation:14-19 somites, RNA in situ); 2 more
- cdc25b: (Pharyngula:Prim-25, RNA in situ); (Pharyngula:Prim-15, RNA in situ)
- gphnb: (Pharyngula:Prim-5, RNA in situ) PMID:20843816; (Hatching:Long-pec, RNA in situ) PMID:20843816
- nefla: (Hatching:Pec-fin, RNA in situ) PMID:30569449; (Pharyngula:Prim-25, RNA in situ) PMID:30569449; 2 more
- slc3a2b: (Pharyngula:Prim-5, RNA in situ)
- wu:fq19e02: (Pharyngula:Prim-5, RNA in situ)
- sipa1l1 (signal-induced proliferation-associated 1 like 1): (Segmentation:14-19 somites, RNA in situ); (Pharyngula:Prim-5, RNA in situ)
- pxylp1: (Pharyngula:Prim-25, RNA in situ); (Pharyngula:High-pec, RNA in situ); 2 more
- insm1a: (Hatching:Long-pec, RNA in situ) PMID:16487754; (Pharyngula:Prim-15, RNA in situ) PMID:16487754
- hoxa5a: (Larval:Protruding-mouth, RNA in situ) PMID:21688347
- mapk12a: (Pharyngula:Prim-5, RNA in situ) PMID:16774848
- atp1b2a: (Pharyngula:Prim-5, RNA in situ)
- nherf1a: (Segmentation:14-19 somites, RNA in situ)
- tfap2e: (Pharyngula:Prim-25, RNA in situ) PMID:20862309
- pik3c2b: (Segmentation:14-19 somites, RNA in situ)
- alcama: (Hatching:Long-pec, immunohistochemistry) PMID:15890329
- marchf5: (Pharyngula:Prim-5, RNA in situ) PMID:31910335
- nsg2: (Pharyngula:Prim-5, RNA in situ) PMID:19760447
- cyp7a1 (cytochrome P450 family 7 subfamily A member 1): (Pharyngula:Prim-15, RNA in situ); (Pharyngula:Prim-25, RNA in situ)
- chd7: (Pharyngula:Prim-5, RNA in situ) PMID:29353058
- dynll2a: (Segmentation:14-19 somites, RNA in situ)
- ascl1b: (Pharyngula:Prim-5, RNA in situ) PMID:18342959; (Pharyngula:Prim-5, RNA in situ); 10 more
- gfap: (Segmentation:20-25 somites, RNA in situ); (Segmentation:14-19 somites, RNA in situ); 2 more
- her4.2: (Pharyngula:Prim-5, RNA in situ) PMID:39628452
- sox10: (Segmentation:20-25 somites, RNA in situ) PMID:31464029
- isl1a: (Pharyngula:Prim-25, RNA in situ) PMID:16193504; (Hatching:Long-pec, RNA in situ) PMID:17716875
- mapk15: (Pharyngula:Prim-5, RNA in situ) PMID:16774848
- csnk1da: (Pharyngula:Prim-5, RNA in situ) PMID:18064361; (Segmentation:14-19 somites, RNA in situ) PMID:18064361
- sema3d: (Segmentation:14-19 somites, RNA in situ) PMID:9915572; (Pharyngula:Prim-25, RNA in situ) PMID:9915572
- her4.1: (Pharyngula:Prim-5, RNA in situ) PMID:19705151; (Pharyngula:Prim-15, RNA in situ) PMID:24135485
- sall4: (Segmentation:14-19 somites, RNA in situ)
- syn2b: (Pharyngula:Prim-15, RNA in situ) PMID:25239370
- nxn: (Segmentation:14-19 somites, RNA in situ)
- elovl4a: (Segmentation:14-19 somites, RNA in situ)
- nkd1 (NKD inhibitor of WNT signaling pathway 1): (Pharyngula:Prim-5, RNA in situ) PMID:17689523; (Segmentation:10-13 somites, RNA in situ) PMID:20858476
- cers2a: (Segmentation:14-19 somites, RNA in situ)
- sox11a: (Hatching:Long-pec, RNA in situ) PMID:10741422; (Hatching:Long-pec, RNA in situ); 2 more
- flot1a (flotillin 1a): (Pharyngula:Prim-15, RNA in situ) PMID:15690489; (Segmentation:14-19 somites, RNA in situ) PMID:15690489; 5 more
- atp6ap2: (Larval:Protruding-mouth, RNA in situ); (Hatching:Long-pec, RNA in situ); 1 more
- glcea: (Pharyngula:Prim-5, RNA in situ); (Segmentation:26+ somites, RNA in situ); 1 more
- nr2f1b: (Segmentation:14-19 somites, RNA in situ) PMID:26572615
- gria3b: (Hatching:Long-pec, RNA in situ) PMID:18224707
- lmf2b: (Segmentation:14-19 somites, RNA in situ)
- ptf1a: (Larval:Protruding-mouth, RNA in situ) PMID:32928905; (Hatching:Long-pec, RNA in situ) PMID:32928905
- elavl3: (Pharyngula:Prim-25, RNA in situ) PMID:29757409; (Hatching:Long-pec, RNA in situ) PMID:40053833
- eml2: (Pharyngula:Prim-5, RNA in situ); (Segmentation:20-25 somites, RNA in situ); 4 more
- wnt1: (Pharyngula:Prim-5, RNA in situ) PMID:21533047; (Segmentation:14-19 somites, RNA in situ) PMID:18191121; 5 more
- roraa (RAR-related orphan receptor A, paralog a): (Pharyngula:Prim-25, RNA in situ) PMID:17997606
- lhx9: (Pharyngula:Prim-15, RNA in situ) PMID:16226737; (Pharyngula:Prim-5, RNA in situ) PMID:16226737
- metrnla: (Segmentation:20-25 somites, RNA in situ); (Segmentation:26+ somites, RNA in situ); 3 more
- ptn: (Segmentation:20-25 somites, RNA in situ); (Pharyngula:Prim-5, RNA in situ); 1 more
- maptb: (Hatching:Long-pec, RNA in situ) PMID:19584432; (Segmentation:14-19 somites, RNA in situ) PMID:19584432
- hs6st1a: (Hatching:Long-pec, RNA in situ) PMID:17075883; (Pharyngula:Prim-25, RNA in situ) PMID:17075883; 1 more
- crabp2a: (Segmentation:20-25 somites, RNA in situ); (Pharyngula:Prim-25, RNA in situ); 3 more
- ica1: (Segmentation:20-25 somites, RNA in situ); (Segmentation:26+ somites, RNA in situ); 1 more
- ndst1b: (Larval:Protruding-mouth, RNA in situ) PMID:25767878; (Pharyngula:Prim-5, RNA in situ) PMID:25767878
- sb:cb338: (Pharyngula:Prim-5, RNA in situ); (Segmentation:20-25 somites, RNA in situ); 1 more
- ppdpfb: (Segmentation:14-19 somites, RNA in situ)
- insm1b: (Pharyngula:Prim-15, RNA in situ) PMID:16487754; (Hatching:Long-pec, RNA in situ) PMID:16487754
- hoxd4a (homeobox D4a): (Segmentation:20-25 somites, RNA in situ) PMID:28623229
- ndrg4: (Larval:Protruding-mouth, RNA in situ) PMID:18407257; (Pharyngula:Prim-15, RNA in situ) PMID:18407257; 3 more
- ccn1: (Pharyngula:Prim-5, RNA in situ) PMID:20503371
- csnk1e: (Pharyngula:Prim-5, RNA in situ) PMID:18064361
- pax2a: (Pharyngula:Prim-5, RNA in situ) PMID:24877564
- meig1: (Pharyngula:Prim-5, RNA in situ); (Pharyngula:Prim-25, RNA in situ); 6 more
- dachc (dachshund c): (Hatching:Long-pec, RNA in situ) PMID:11850192
- cbfa2t2: (Segmentation:14-19 somites, RNA in situ)
- ndst2b: (Hatching:Long-pec, RNA in situ) PMID:25767878; (Larval:Protruding-mouth, RNA in situ) PMID:25767878
- tacc2 (transforming, acidic coiled-coil containing protein 2): (Pharyngula:Prim-5, RNA in situ); (Pharyngula:Prim-25, RNA in situ); 3 more
- flot2a: (Segmentation:26+ somites, RNA in situ) PMID:15690489; (Pharyngula:High-pec, RNA in situ) PMID:15690489; 6 more
- spry1: (Pharyngula:Prim-15, RNA in situ) PMID:18729221; (Segmentation:20-25 somites, RNA in situ) PMID:18729221; 4 more
- neurog1: (Hatching:Long-pec, RNA in situ); (Pharyngula:Prim-15, RNA in situ); 9 more
- irx5b: (Segmentation:14-19 somites, RNA in situ) PMID:16217788; (Segmentation:10-13 somites, RNA in situ) PMID:16217788
- tanc2b: (Pharyngula:Prim-15, RNA in situ) PMID:36534563
- nr2f2: (Segmentation:14-19 somites, RNA in situ) PMID:22836912; (Segmentation:14-19 somites, RNA in situ); 1 more
- trim46a: (Pharyngula:Prim-5, RNA in situ) PMID:33717417
- appb (amyloid beta precursor protein b): (Pharyngula:Prim-25, RNA in situ) PMID:18284334
- capns1b: (Pharyngula:Prim-15, RNA in situ); (Pharyngula:Prim-25, RNA in situ)
- neurod4 (neuronal differentiation 4): (Pharyngula:Prim-25, RNA in situ) PMID:29757409; (Segmentation:14-19 somites, RNA in situ); 1 more
- tmem87b: (Pharyngula:Prim-5, RNA in situ) PMID:24694933
- atp1b3b: (Hatching:Long-pec, RNA in situ); (Larval:Day 5, RNA in situ)
- pcdh17: (Pharyngula:Prim-5, RNA in situ) PMID:19449025
- eif4g1b (eukaryotic translation initiation factor 4 gamma, 1b): (Segmentation:14-19 somites, RNA in situ)
- sgca: (Pharyngula:Prim-15, RNA in situ) PMID:29610331; (Segmentation:20-25 somites, RNA in situ) PMID:29610331; 3 more
- hoxb1a: (Pharyngula:High-pec, RNA in situ); (Segmentation:20-25 somites, RNA in situ); 6 more
- mapk4: (Pharyngula:Prim-5, RNA in situ) PMID:16774848
- sox9b: (Pharyngula:Prim-5, RNA in situ); (Pharyngula:Prim-5, RNA in situ) PMID:15689370; 5 more
- chpf2: (Pharyngula:Prim-5, RNA in situ) PMID:23703795
- gphna: (Hatching:Long-pec, RNA in situ) PMID:20843816; (Pharyngula:Prim-5, RNA in situ) PMID:20843816
- dlb: (Hatching:Long-pec, RNA in situ); (Pharyngula:High-pec, RNA in situ); 1 more
- her4.5: (Pharyngula:Prim-5, RNA in situ); (Pharyngula:Prim-15, RNA in situ); 4 more
- lrrc4.1: (Pharyngula:Prim-5, RNA in situ); (Segmentation:26+ somites, RNA in situ); 3 more
- nr6a1a: (Hatching:Long-pec, RNA in situ) PMID:41733738; (Pharyngula:Prim-5, RNA in situ) PMID:41733738
- nhsl1a: (Segmentation:14-19 somites, RNA in situ)
- mecom: (Hatching:Long-pec, RNA in situ) PMID:16574097; (Pharyngula:Prim-5, RNA in situ) PMID:36551976
- mpped2: (Segmentation:14-19 somites, RNA in situ)
- tead1a: (Pharyngula:Prim-5, RNA in situ); (Segmentation:26+ somites, RNA in situ); 1 more
- znf536: (Segmentation:20-25 somites, RNA in situ); (Segmentation:26+ somites, RNA in situ); 3 more
- syn1: (Pharyngula:Prim-5, RNA in situ) PMID:25239370
- bdnf: (Hatching:Long-pec, RNA in situ); (Pharyngula:Prim-25, RNA in situ); 1 more
- qki2: (Pharyngula:Prim-5, RNA in situ); (Segmentation:26+ somites, RNA in situ); 1 more
- dcc: (Segmentation:20-25 somites, RNA in situ) PMID:11677060
- rab5aa: (Pharyngula:Prim-5, RNA in situ) PMID:25478908
- flrt1b: (Segmentation:14-19 somites, RNA in situ)
- sb:cb222 (sb:cb222): (Segmentation:20-25 somites, RNA in situ); (Segmentation:26+ somites, RNA in situ); 1 more
- sb:cb8: (Segmentation:26+ somites, RNA in situ); (Pharyngula:Prim-5, RNA in situ); 1 more
- mmp23bb: (Segmentation:20-25 somites, RNA in situ); (Segmentation:26+ somites, RNA in situ); 5 more
- ivns1abpb: (Pharyngula:Prim-25, RNA in situ) PMID:38850245
- fgfr2 (fibroblast growth factor receptor 2): (Hatching:Long-pec, RNA in situ) PMID:23850987; (Hatching:Pec-fin, RNA in situ) PMID:23850987
- gria3a (glutamate ionotropic receptor AMPA type subunit 3a): (Pharyngula:Prim-5, RNA in situ) PMID:18224707; (Hatching:Long-pec, RNA in situ) PMID:18224707
- calb2a: (Hatching:Long-pec, RNA in situ) PMID:19210963
- dnmt3bb.1: (Segmentation:20-25 somites, RNA in situ); (Segmentation:26+ somites, RNA in situ); 1 more
- sema3e: (Segmentation:26+ somites, RNA in situ) PMID:31464029
- atp6v0cb: (Pharyngula:Prim-5, RNA in situ) PMID:20839327
- neflb: (Pharyngula:Prim-25, RNA in situ) PMID:30569449; (Pharyngula:Prim-5, RNA in situ) PMID:30569449
- ip6k2a (inositol hexakisphosphate kinase 2a): (Pharyngula:Prim-5, RNA in situ); (Segmentation:26+ somites, RNA in situ); 1 more
- rgcc: (Segmentation:14-19 somites, RNA in situ); (Segmentation:26+ somites, RNA in situ); 2 more
- hk1: (Hatching:Long-pec, RNA in situ); (Pharyngula:Prim-25, RNA in situ)
- pou3f1 (POU class 3 homeobox 1): (Pharyngula:Prim-5, RNA in situ); (Hatching:Long-pec, RNA in situ); 4 more
- khdrbs2 (KH RNA binding domain containing, signal transduction associated 2): (Pharyngula:Prim-5, RNA in situ) PMID:29354154
- sema4d: (Pharyngula:Prim-5, RNA in situ) PMID:23466355
- scn8aa: (Pharyngula:Prim-5, RNA in situ) PMID:18729213
- atp11c (ATPase phospholipid transporting 11C (ATP11C blood group)): (Hatching:Long-pec, RNA in situ) PMID:32344036
- hes4: (Hatching:Long-pec, RNA in situ) PMID:39628452; (Larval:Protruding-mouth, RNA in situ) PMID:39628452; 2 more
- col7a1l: (Pharyngula:Prim-5, RNA in situ); (Segmentation:14-19 somites, RNA in situ); 2 more
- trpm7: (Segmentation:14-19 somites, RNA in situ)
- ndst3: (Segmentation:14-19 somites, RNA in situ) PMID:36503154; (Hatching:Long-pec, RNA in situ) PMID:25767878; 1 more
- ntn1a: (Pharyngula:Prim-15, RNA in situ) PMID:15890329; (Pharyngula:Prim-15, RNA in situ) PMID:18060804; 2 more
- sfxn1: (Segmentation:26+ somites, RNA in situ); (Pharyngula:Prim-5, RNA in situ); 2 more
- mif: (Hatching:Long-pec, RNA in situ) PMID:18068224; (Pharyngula:Prim-5, RNA in situ) PMID:18068224
- myo5aa: (Segmentation:14-19 somites, RNA in situ) PMID:18078791
- tac1: (Hatching:Long-pec, RNA in situ) PMID:23528978; (Pharyngula:Prim-5, RNA in situ) PMID:23528978; 1 more
- scube1: (Segmentation:26+ somites, RNA in situ) PMID:22609552
- cited2: (Hatching:Long-pec, RNA in situ); (Pharyngula:High-pec, RNA in situ); 2 more
- crestin: (Segmentation:20-25 somites, RNA in situ) PMID:31464029
- chl1a: (Pharyngula:Prim-5, RNA in situ) PMID:32902807
- arrb2b: (Segmentation:14-19 somites, RNA in situ) PMID:25555130; (Segmentation:14-19 somites, RNA in situ); 2 more
- sb:cb743: (Pharyngula:Prim-5, RNA in situ); (Segmentation:26+ somites, RNA in situ); 1 more
- myclb (MYCL proto-oncogene, bHLH transcription factor b): (Segmentation:10-13 somites, RNA in situ) PMID:21787765
- celf2: (Segmentation:14-19 somites, RNA in situ)
- gon4lb: (Pharyngula:Prim-5, RNA in situ) PMID:32848183
- hoxa3a (homeobox A3a): (Segmentation:26+ somites, RNA in situ); (Pharyngula:Prim-5, RNA in situ); 6 more
- znf503: (Segmentation:14-19 somites, RNA in situ)
- prdm12b: (Segmentation:14-19 somites, RNA in situ) PMID:24631215; (Segmentation:10-13 somites, RNA in situ) PMID:21787765; 1 more
- nkx2.2a: (Pharyngula:Prim-15, RNA in situ) PMID:18060804
- ogg1: (Hatching:Long-pec, RNA in situ) PMID:24075420
- thumpd3: (Segmentation:14-19 somites, RNA in situ)
- cnn2: (Pharyngula:Prim-15, RNA in situ) PMID:16317011; (Pharyngula:Prim-5, RNA in situ) PMID:16317011
- kirrel2: (Segmentation:10-13 somites, RNA in situ) PMID:21787765
- sema4c: (Segmentation:14-19 somites, RNA in situ)
- nr0b1 (nuclear receptor subfamily 0, group B, member 1): (Pharyngula:Prim-15, RNA in situ) PMID:22483435
- junbb: (Segmentation:14-19 somites, RNA in situ)
- stra6: (Segmentation:14-19 somites, RNA in situ); (Segmentation:20-25 somites, RNA in situ); 2 more
- lzts2a: (Larval:Day 4, RNA in situ) PMID:22057270
- efnb3b: (Segmentation:20-25 somites, RNA in situ); (Segmentation:26+ somites, RNA in situ); 3 more
- stmn2b: (Pharyngula:Prim-5, RNA in situ) PMID:20621975
- ca16b: (Pharyngula:Prim-25, RNA in situ); (Hatching:Long-pec, RNA in situ)
- gja1b: (Larval:Protruding-mouth, RNA in situ) PMID:20020200
- nxph1: (Pharyngula:Prim-5, RNA in situ) PMID:23880144; (Pharyngula:Prim-25, RNA in situ) PMID:23880144
- fibinb: (Segmentation:20-25 somites, RNA in situ); (Pharyngula:Prim-25, RNA in situ); 3 more
- spock1: (Segmentation:26+ somites, RNA in situ); (Segmentation:20-25 somites, RNA in situ); 4 more
- plekhh1: (Segmentation:10-13 somites, RNA in situ) PMID:17065323; (Segmentation:26+ somites, RNA in situ); 2 more
- foxb1a: (Segmentation:20-25 somites, RNA in situ) PMID:11493564; (Segmentation:14-19 somites, RNA in situ) PMID:21533047; 7 more
- mnx1: (Pharyngula:Prim-5, RNA in situ) PMID:15063174
- wnt3a: (Pharyngula:Prim-5, RNA in situ) PMID:15366005
- ddit4: (Segmentation:14-19 somites, RNA in situ)
- spega: (Hatching:Long-pec, RNA in situ); (Pharyngula:High-pec, RNA in situ)
- sox7: (Pharyngula:High-pec, RNA in situ); (Pharyngula:Prim-15, RNA in situ); 6 more
- smc3 (structural maintenance of chromosomes 3): (Hatching:Long-pec, RNA in situ) PMID:19723591
- hoxb2a: (Pharyngula:Prim-15, RNA in situ); (Pharyngula:Prim-25, RNA in situ); 6 more
- nr2f1a: (Segmentation:14-19 somites, RNA in situ) PMID:22836912
- efna1b: (Segmentation:20-25 somites, RNA in situ); (Segmentation:26+ somites, RNA in situ); 3 more
- sox11b (SRY-box transcription factor 11b): (Hatching:Long-pec, RNA in situ) PMID:10741422; (Pharyngula:Prim-5, RNA in situ) PMID:10741422
- gria1a: (Pharyngula:Prim-5, RNA in situ) PMID:18224707; (Hatching:Long-pec, RNA in situ) PMID:18224707
- homeza: (Pharyngula:Prim-25, RNA in situ) PMID:38850245
- dctn1b: (Hatching:Long-pec, RNA in situ) PMID:30165106
- rhoca: (Segmentation:14-19 somites, RNA in situ)
- khdrbs3: (Hatching:Long-pec, RNA in situ) PMID:29354154
- col15a1b: (Segmentation:20-25 somites, RNA in situ); (Pharyngula:Prim-5, RNA in situ); 1 more
- gria2a: (Pharyngula:Prim-5, RNA in situ) PMID:18224707; (Hatching:Long-pec, RNA in situ) PMID:18224707
- tcf7l2: (Hatching:Long-pec, RNA in situ) PMID:12204269; (Larval:Protruding-mouth, RNA in situ) PMID:26436547
- nup62l: (Larval:Protruding-mouth, RNA in situ) PMID:25605329; (Larval:Day 4, RNA in situ) PMID:25605329
- id1: (Segmentation:14-19 somites, RNA in situ)
- pax7a: (Segmentation:14-19 somites, RNA in situ) PMID:17094960
- rfng: (Segmentation:20-25 somites, RNA in situ) PMID:29610331; (Segmentation:14-19 somites, RNA in situ) PMID:29610331; 18 more
- fabp7a (fatty acid binding protein 7, brain, a): (Segmentation:26+ somites, RNA in situ); (Segmentation:20-25 somites, RNA in situ); 4 more
- csnk1db: (Pharyngula:Prim-5, RNA in situ) PMID:18064361; (Pharyngula:Prim-25, RNA in situ) PMID:18064361
- rac3b: (Segmentation:26+ somites, RNA in situ) PMID:29610331; (Pharyngula:Prim-5, RNA in situ) PMID:29610331; 3 more
- sp8a: (Segmentation:26+ somites, RNA in situ); (Segmentation:20-25 somites, RNA in situ); 4 more
- syn2a: (Pharyngula:Prim-5, RNA in situ) PMID:25239370
- tcf12: (Hatching:Long-pec, RNA in situ); (Pharyngula:High-pec, RNA in situ)
- tenm3: (Segmentation:14-19 somites, RNA in situ)
- fus: (Larval:Day 4, RNA in situ) PMID:30165106; (Hatching:Long-pec, RNA in situ) PMID:30165106; 1 more
- sfrp5: (Segmentation:14-19 somites, RNA in situ)
- elmo1: (Segmentation:14-19 somites, RNA in situ); (Segmentation:20-25 somites, RNA in situ); 2 more
- rarab (retinoic acid receptor, alpha b): (Segmentation:14-19 somites, RNA in situ)
- wnt8b: (Pharyngula:Prim-5, RNA in situ) PMID:15366005; (Pharyngula:Prim-5, RNA in situ); 4 more
- cldn5a: (Pharyngula:Prim-5, RNA in situ) PMID:28771527
- dlst: (Segmentation:14-19 somites, RNA in situ)
- robo4: (Pharyngula:Prim-5, RNA in situ) PMID:17708418
- mdkb: (Pharyngula:Prim-5, RNA in situ); (Pharyngula:Prim-25, RNA in situ)
- hspa12b: (Segmentation:10-13 somites, RNA in situ) PMID:16968741; (Segmentation:14-19 somites, RNA in situ) PMID:16968741
- egr2b: (Pharyngula:Prim-5, RNA in situ) PMID:24818983; (Pharyngula:Prim-5, RNA in situ); 2 more
- sb:cb312: (Segmentation:14-19 somites, RNA in situ)
- lhfpl2b: (Segmentation:14-19 somites, RNA in situ)
- badb: (Segmentation:14-19 somites, RNA in situ)
- sox1a (SRY-box transcription factor 1a): (Segmentation:14-19 somites, RNA in situ)
- slitrk2: (Hatching:Long-pec, RNA in situ) PMID:24123428
- ryr2a: (Pharyngula:Prim-5, RNA in situ) PMID:22168922
- midn: (Segmentation:14-19 somites, RNA in situ)
- wdhd1: (Pharyngula:Prim-25, RNA in situ) PMID:38850245
- ccdc85b: (Segmentation:14-19 somites, RNA in situ)
- kcnf1a: (Segmentation:14-19 somites, RNA in situ)
- rhoub: (Pharyngula:Prim-5, RNA in situ); (Pharyngula:Prim-25, RNA in situ); 3 more
- epha4b: (Pharyngula:Prim-5, RNA in situ)
- aldocb: (Segmentation:14-19 somites, RNA in situ)
- notch1a: (Hatching:Long-pec, RNA in situ) PMID:40053833
- prdx6: (Segmentation:26+ somites, RNA in situ); (Pharyngula:Prim-5, RNA in situ); 2 more
- pdgfbb (platelet derived growth factor subunit Bb): (Segmentation:14-19 somites, RNA in situ)
- txndc12: (Hatching:Long-pec, RNA in situ) PMID:30359749
- pax6a (paired box 6a): (Segmentation:14-19 somites, immunohistochemistry) PMID:7946344; (Pharyngula:Prim-5, RNA in situ) PMID:28422959; 1 more
- neurod1 (neuronal differentiation 1): (Hatching:Long-pec, RNA in situ); (Hatching:Long-pec, RNA in situ) PMID:25559265; 1 more
- zgc:77225: (Segmentation:14-19 somites, RNA in situ)
- smad3b: (Pharyngula:Prim-25, RNA in situ) PMID:12112463
- unc5b: (Pharyngula:Prim-5, RNA in situ) PMID:17708418
- drd1b: (Hatching:Long-pec, RNA in situ) PMID:17393486
- ppp1r15a (protein phosphatase 1, regulatory subunit 15A): (Larval:Protruding-mouth, RNA in situ) PMID:23458150
- yap1: (Hatching:Long-pec, RNA in situ) PMID:19393221
- cdkn1bb: (Pharyngula:Prim-25, RNA in situ); (Pharyngula:Prim-15, RNA in situ)
- lhx2b: (Pharyngula:Prim-15, RNA in situ) PMID:16226737
- hs6st1b: (Hatching:Long-pec, RNA in situ) PMID:17075883
- amotl2a: (Hatching:Long-pec, RNA in situ); (Segmentation:14-19 somites, RNA in situ); 3 more
- hexa: (Segmentation:14-19 somites, RNA in situ)
- gria4b: (Pharyngula:Prim-5, RNA in situ) PMID:18224707
- vgll4b: (Pharyngula:Prim-25, RNA in situ) PMID:29454044; (Hatching:Long-pec, RNA in situ) PMID:29454044
- meis1a (Meis homeobox 1 a): (Segmentation:26+ somites, RNA in situ); (Segmentation:20-25 somites, RNA in situ); 2 more
- fgfr3: (Larval:Protruding-mouth, RNA in situ) PMID:23850987; (Hatching:Long-pec, RNA in situ) PMID:23850987; 1 more
- cdkn1ca: (Segmentation:14-19 somites, RNA in situ) PMID:15659486; (Pharyngula:Prim-5, RNA in situ) PMID:39628452; 1 more
- cyribb: (Segmentation:14-19 somites, RNA in situ)
- mpz: (Pharyngula:Prim-25, RNA in situ); (Hatching:Long-pec, RNA in situ); 6 more

Further genes annotated to more specific terms (211):
prickle1b, smad1, chrna6, trpc5a, greb1l, jag1a, met, esrrb, nlgn4xa, otx2b, prox2, meis2b, nr4a2b, nlgn2a, ppp1r14ab, nlgn2b, hoxc4a, ptprna, atoh1a, chrna4b, lbx2, irx3b, plce1, zic1, large2,
prkcg, pcp4a, hnf1ba, akt1, drd2b, atoh1b, sb:cb81, disc1, dag1, cntn2, sema3aa, drgx, btbd6a, sfrp1a, tshz3b, irx1b, ptprn2, auts2b, tfap2b, nr4a3, htr1aa, sulf2a, prune2, ackr3b, lhx3,
st3gal8, kcnq4, nck2a, nefma, hoxc6a, irx1a, ckbb, kcnab2b, en2b, mir34a, hoxb5a, vgll4a, emilin1a, zic2a, trpc7b, pappaa, prdm13, txnb, hcrtr2, camk2d1, pou4f2, ucn3l, klf8, chata, myo1b,
fgfr4, gli2a, egr2a, nlgn3b, esrra, cyp26b1, pdzrn3b, hapln1a, cldnk, myh14, zfyve26, nog2, irx4a, enc1, pax3a, gbx1, slc6a5, ephb4a, gap43, pcdh19, nipblb, myo10, atp1b3a, mafba, calb2b,
tox3, sema3fa, fgf8a, ptp4a1, vldlr, auts2a, kctd12.2, egr1, atoh1c, hoxd3a, tshz3a, pax8, wnt3, ca2, tshz2, trpc3, six3a, gabra5, emilin2b, btg2, ucn1, crabp1b, cacnb3a, hoxc1a, meis1b,
col28a2a, tead3a, nlgn3a, prdm1a, tbx2a, hoxa4a, slc1a2b, myo10l1, mycn, ywhag1, pou3f3b, sb:cb11, reln, mnx2a, olig2, mir10a, nab1a, sb:cb190, zwi, esrrga, dacha, irx7, tenm4, neo1a, cdh10a,
crip2, rfx2, hoxb4a, htr1ab, foxc1b, gad1b, epha7, cntn1b, meis2a, nlgn4xb, tfap2a, wwtr1, ext1a, kcna1a, ntn2, mmp2, cnr1, cygb1, mir10c, ccnj, olig3, en1b, pitx3, adamts9, sost,
id2a, ptmaa, irx4b, nlgn1, cahz, drd2a, gbx2, prkcq, wu:fc51e09, fbrsl1, atoh8, efnb2a, dact3b, zic4, ackr3a, dlx2a, crhb, dab1a, gli2b, spon1a, hnf1bb, sb:cb101, cxcl12a, lrp8, fgf3,
camk2a, smoc2, lzic, cyp26c1, ptpro, rap1b, csrp1a, sema4e, cxcr4b, etv4, rock2b

Identifier: ZFA:0001064
Synonyms: hindbrain segment; rhombomeres
Parent terms: is a neuromere; part of hindbrain
Child terms with annotated genes: rhombomere 6 (115); rhombomere 8 (26); rhombomere 2 (104); rhombomere 5 (150); rhombomere 3 (114); rhombomere 7 (49); rhombomere 1 (88); rhombomere 4 (149); roof plate rhombomere region (2)
